Phenotype: Episodic hypertension
Species: Homo sapiens
Database: Human Phenotype Ontology gene annotations
Identifier: HP:0000875
Synonyms: Intermittent high blood pressure
Parent terms: is a Hypertension

Genes with this phenotype in their diseases (6):
- KIF1B (kinesin family member 1B): pheochromocytoma (OMIM:171300)
- LBX1 (ladybird homeobox 1): central hypoventilation syndrome, congenital, 3 (OMIM:619483, 2/2)
- MAX (MYC associated transcriptional regulator X): pheochromocytoma (OMIM:171300)
- RET (ret proto-oncogene): pheochromocytoma (OMIM:171300)
- TMEM127 (transmembrane protein 127): pheochromocytoma (OMIM:171300)
- VHL (von Hippel-Lindau tumor suppressor): pheochromocytoma (OMIM:171300)
